# upper vagina

Organism: Mus musculus
Source: Alliance of Genome Resources curated wild-type expression
Aspect: anatomical structure

The upper vagina (uv) (syn: Mullerian vagina, upper part of vagina) (TS:24-TS:27) is comprised of epithelium, lamina propria, muscle and adventitia. Also contains vasculature (TS:24-TS:27) and nerves are seen from birth (TS:27). Derived from paramesonephric duct of female.

Genes expressed here (92):
- Acta2 (actin alpha 2, smooth muscle, aorta): (TS25, RNA in situ)
- Actg2 (actin, gamma 2, smooth muscle, enteric): (TS25, RNA in situ)
- Adgre1 (adhesion G protein-coupled receptor E1): (TS25, RNA in situ)
- Aicda (activation-induced cytidine deaminase): (TS25, RNA in situ) PMID:23920106
- Amhr2 (anti-Mullerian hormone type 2 receptor): (TS25, RNA in situ)
- Apobec2 (apolipoprotein B mRNA editing enzyme, catalytic polypeptide 2): (TS25, RNA in situ) PMID:23920106
- Apobec3 (apolipoprotein B mRNA editing enzyme, catalytic polypeptide 3): (TS25, RNA in situ) PMID:23920106
- Axin2 (axin 2): (TS25, RNA in situ)
- Baz2a (bromodomain adjacent to zinc finger domain, 2A): (TS25, RNA in situ)
- Bmi1 (Bmi1 proto-oncogene, polycomb ring finger): (TS25, RNA in situ)
- Bmp2 (bone morphogenetic protein 2): (TS25, RNA in situ)
- Cd24a (CD24a antigen): (TS25, RNA in situ)
- Cd34 (CD34 antigen): (TS25, RNA in situ); (TS27, RNA in situ)
- Cdh1 (cadherin 1): (TS25, RNA in situ)
- Chd2 (chromodomain helicase DNA binding protein 2): (TS25, RNA in situ) PMID:23920106
- Crabp1 (cellular retinoic acid binding protein I): (TS25, RNA in situ)
- Ddr2 (discoidin domain receptor family, member 2): (TS25, RNA in situ)
- Dnmt1 (DNA methyltransferase 1): (TS24, RNA in situ); (TS27, RNA in situ); 3 more
- Dnmt3a (DNA methyltransferase 3A): (TS25, RNA in situ) PMID:23920106; (TS25, RNA in situ); 3 more
- Dnmt3b (DNA methyltransferase 3B): (TS27, RNA in situ); (TS25, RNA in situ) PMID:23920106; 3 more
- Eaf2 (ELL associated factor 2): (TS25, RNA in situ)
- Ebf3 (early B cell factor 3): (TS25, RNA in situ)
- Elf3 (E74-like factor 3): (TS25, RNA in situ)
- Esrrg (estrogen-related receptor gamma): (TS25, RNA in situ)
- Ets1 (Ets proto-oncogene 1, transcription factor): (TS25, RNA in situ)
- Etv1 (ets variant 1): (TS25, RNA in situ)
- Fgf10 (fibroblast growth factor 10): (TS25, RNA in situ)
- Fgf9 (fibroblast growth factor 9): (TS25, RNA in situ)
- Fzd7 (frizzled class receptor 7): (TS25, RNA in situ)
- Gata2 (GATA binding protein 2): (TS25, RNA in situ)
- Grhl2 (grainyhead like transcription factor 2): (TS25, RNA in situ)
- Ilf3 (interleukin enhancer binding factor 3): (TS25, RNA in situ)
- Itga3 (integrin alpha 3): (TS25, RNA in situ)
- Itga4 (integrin alpha 4): (TS25, RNA in situ)
- Itga6 (integrin alpha 6): (TS25, RNA in situ)
- Jag1 (jagged 1): (TS25, RNA in situ)
- Kdm1a (lysine (K)-specific demethylase 1A): (TS24, RNA in situ); (TS27, RNA in situ); 2 more
- Kdr (kinase insert domain protein receptor): (TS25, RNA in situ)
- Kit (Kit proto-oncogene receptor tyrosine kinase): (TS25, RNA in situ)
- Kremen1 (kringle containing transmembrane protein 1): (TS25, RNA in situ)
- Krt20 (keratin 20): (TS25, RNA in situ)
- Krt7 (keratin 7): (TS25, RNA in situ)
- Lef1 (lymphoid enhancer binding factor 1): (TS25, RNA in situ)
- Lrp5 (low density lipoprotein receptor-related protein 5): (TS25, RNA in situ)
- Mbd2 (methyl-CpG binding domain protein 2): (TS25, RNA in situ) PMID:23920106; (TS25, RNA in situ); 2 more
- Mbd4 (methyl-CpG binding domain protein 4): (TS25, RNA in situ) PMID:23920106
- Mif (macrophage migration inhibitory factor (glycosylation-inhibiting factor)): (TS25, RNA in situ)
- Mlh1 (mutL homolog 1): (TS25, RNA in situ) PMID:23920106
- Msh2 (mutS homolog 2): (TS25, RNA in situ) PMID:23920106
- Msx1 (msh homeobox 1): (TS25, RNA in situ)
- Pax2 (paired box 2): (TS26, immunohistochemistry) PMID:25968320
- Pdgfrb (platelet derived growth factor receptor, beta polypeptide): (TS25, RNA in situ)
- Pelo (pelota mRNA surveillance and ribosome rescue factor): (TS25, RNA in situ)
- Pms2 (PMS1 homolog2, mismatch repair system component): (TS25, RNA in situ) PMID:23920106
- Ptk2 (PTK2 protein tyrosine kinase 2): (TS25, RNA in situ)
- Rac1 (Rac family small GTPase 1): (TS25, RNA in situ)
- Rgs5 (regulator of G-protein signaling 5): (TS25, RNA in situ)
- Rnf187 (ring finger protein 187): (TS25, RNA in situ)
- Ror1 (receptor tyrosine kinase-like orphan receptor 1): (TS25, RNA in situ)
- Ror2 (receptor tyrosine kinase-like orphan receptor 2): (TS25, RNA in situ)
- Rspo1 (R-spondin 1): (TS25, RNA in situ)
- Rspo3 (R-spondin 3): (TS25, RNA in situ)
- Rspo4 (R-spondin 4): (TS25, RNA in situ)
- Sema3c (sema domain, immunoglobulin domain (Ig), short basic domain, secreted, (semaphorin) 3C): (TS25, RNA in situ)
- Smug1 (single-strand selective monofunctional uracil DNA glycosylase): (TS25, RNA in situ) PMID:23920106
- Snai1 (snail family zinc finger 1): (TS25, RNA in situ)
- Snai2 (snail family zinc finger 2): (TS25, RNA in situ)
- Snai3 (snail family zinc finger 3): (TS25, RNA in situ)
- Sox10 (SRY (sex determining region Y)-box 10): (TS25, RNA in situ)
- Srd5a2 (steroid 5 alpha-reductase 2): (TS25, RNA in situ)
- Tdg (thymine DNA glycosylase): (TS25, RNA in situ) PMID:23920106
- Tet1 (tet methylcytosine dioxygenase 1): (TS25, RNA in situ) PMID:23920106
- Tet2 (tet methylcytosine dioxygenase 2): (TS25, RNA in situ) PMID:23920106
- Tet3 (tet methylcytosine dioxygenase 3): (TS25, RNA in situ) PMID:23920106
- Twist1 (twist basic helix-loop-helix transcription factor 1): (TS25, RNA in situ)
- Twist2 (twist basic helix-loop-helix transcription factor 2): (TS24, RNA in situ); (TS25, RNA in situ)
- Ung (uracil DNA glycosylase): (TS25, RNA in situ) PMID:23920106
- Wdr77 (WD repeat domain 77): (TS25, RNA in situ)
- Wif1 (Wnt inhibitory factor 1): (TS25, RNA in situ)
- Wnt1 (WNT family member 1): (TS25, RNA in situ)
- Wnt11 (WNT family member 11): (TS25, RNA in situ)
- Wnt2 (WNT family member 2): (TS25, RNA in situ)
- Wnt2b (wingless-type MMTV integration siteWNT): (TS25, RNA in situ)
- Wnt3a (WNT family member 3A): (TS25, RNA in situ)
- Wnt5a (WNT family member 5A): (TS25, RNA in situ)
- Wnt5b (WNT family member 5B): (TS25, RNA in situ)
- Wnt6 (WNT family member 6): (TS25, RNA in situ)
- Wnt7a (WNT family member 7A): (TS25, RNA in situ) PMID:21936019; (TS25, RNA in situ)
- Wnt7b (WNT family member 7B): (TS25, RNA in situ)
- Wnt9a (WNT family member 9A): (TS25, RNA in situ)
- Wt1 (WT1 transcription factor): (TS25, RNA in situ)
- Zeb2 (zinc finger E-box binding homeobox 2): (TS25, RNA in situ)

Further genes annotated to more specific terms (3):
Tmprss2, Ctnnb1, Lrp6

Identifier: EMAPA:18987
Parent terms: part of vagina; part of lower urogenital tract of female
Child terms with annotated genes: epithelium of upper vagina (59); muscle of upper vagina (43); adventitia of upper vagina (3); vasculature of upper vagina (18); lamina propria of upper vagina (48)
